Organism: Dictyostelium discoideum
Source: Gene Ontology annotations
Aspect: biological process
Evidence codes: IMP mutant phenotype

Genes annotated directly (3):
- DDB_G0278793 (hypothetical protein): acts upstream of or within, IMP PMID:25318674
- fttB (hypothetical protein): acts upstream of or within, IMP PMID:20951045
- talA (hypothetical protein): acts upstream of or within, IMP PMID:22826231

GO term: cleavage furrow ingression
Advancement of the cleavage furrow from the outside of the cell inward towards the center of the cell. The cleavage furrow acts as a 'purse string' which draws tight to separate daughter cells during cytokinesis and partition the cytoplasm between the two daughter cells. The furrow ingresses until a cytoplasmic bridge is formed.
Identifier: GO:0036090
Synonyms: cleavage furrow contraction
Parent terms: is a cytokinetic process; is a plasma membrane invagination; part of cytoskeleton-dependent cytokinesis
